ANKRD36B (Homo sapiens): relations recorded in curated interaction databases

ANKRD36B interacts with AHCYL1 (BioGRID) [PMID 33961781]; AHCYL2 (BioGRID) [PMID 33961781]; AKAP17A (IntAct/BioGRID) [PMID 32296183]; ANKRD36C (BioGRID) [PMID 33961781]; ARFGAP3 (BioGRID) [PMID 33961781]; CCDC66 (BioGRID) [PMID 33961781]; CHAMP1 (BioGRID) [PMID 33961781]; CHD7 (BioGRID) [PMID 33961781]; CHD8 (BioGRID) [PMID 33961781]; CHD9 (BioGRID) [PMID 33961781]; CSNK2A1 (BioGRID) [PMID 36736316]; CSNK2A2 (BioGRID) [PMID 36736316]; CSNK2A3 (BioGRID) [PMID 36736316]; DVL3 (IntAct/BioGRID) [PMID 32296183]; EHHADH (IntAct/BioGRID) [PMID 32296183]; EXOC1 (IntAct) [PMID 31413325]; EXOC8 (IntAct/BioGRID) [PMID 32296183]; FAM9B (IntAct/BioGRID) [PMID 25416956]; FMR1 (IntAct) [PMID 31413325]; GAN (BioGRID) [PMID 26460568]; GAPDH (IntAct) [PMID 26496610]; GEM (IntAct/BioGRID) [PMID 32296183]; GLIS2 (IntAct/BioGRID) [PMID 32296183]; GULP1 (BioGRID) [PMID 33961781]; H1-5 (BioGRID) [PMID 33961781].
ANKRD36B interacts with IVL (BioGRID) [PMID 33961781]; KBTBD7 (BioGRID) [PMID 33961781]; LRP1 (BioGRID) [PMID 33961781]; LRP1B (BioGRID) [PMID 33961781]; LRP2 (BioGRID) [PMID 33961781]; LRP4 (BioGRID) [PMID 33961781]; LRPAP1 (BioGRID) [PMID 33961781]; MAB21L3 (IntAct/BioGRID) [PMID 32296183]; NDUFB7 (IntAct/BioGRID) [PMID 32296183]; NR3C1 (BioGRID) [PMID 31182584]; NTAQ1 (IntAct/BioGRID) [PMID 32296183]; PER3 (IntAct) [PMID 26496610]; POGZ (BioGRID) [PMID 33961781]; RAF1 (BioGRID) [PMID 36244648]; RASA1 (BioGRID) [PMID 33961781]; SDCBP (IntAct/BioGRID) [PMID 32296183]; SNAPC1 (BioGRID) [PMID 33961781]; SNAPC2 (BioGRID) [PMID 33961781]; SNAPC3 (BioGRID) [PMID 33961781]; SNAPC4 (BioGRID) [PMID 33961781]; SORL1 (BioGRID) [PMID 33961781]; SPEN (BioGRID) [PMID 33961781]; STXBP1 (IntAct) [PMID 31413325]; TADA3 (IntAct/BioGRID) [PMID 32296183]; TNFAIP8L1 (IntAct/BioGRID) [PMID 32296183].
ANKRD36B interacts with TNIK (IntAct) [PMID 31413325]; TRAF3IP1 (IntAct) [PMID 31413325]; TTK (BioGRID) [PMID 33961781]; TUBA8 (BioGRID) [PMID 32296183]; TXN2 (IntAct/BioGRID) [PMID 32296183]; TXNRD3 (IntAct/BioGRID) [PMID 32296183]; TYMP (BioGRID) [PMID 33961781]; VANGL1 (BioGRID) [PMID 33961781]; VANGL2 (BioGRID) [PMID 33961781]; VIRMA (BioGRID) [PMID 29507755]; VLDLR (BioGRID) [PMID 33961781]; ZCCHC10 (IntAct/BioGRID) [PMID 32296183]; ZNF107 (BioGRID) [PMID 33961781]; ZNF594 (BioGRID) [PMID 33961781]; ZNF708 (BioGRID) [PMID 33961781]; ZNF724 (BioGRID) [PMID 33961781]; ZNF92 (BioGRID) [PMID 33961781].